Organism: Homo sapiens
Source: Enrichr library DSigDB
Set type: genes related to a drug: targets, kinase assay hits, perturbation signatures and literature links
Resource: http://tanlab.ucdenver.edu/DSigDB/DSigDBv1.0/

Genes (40):
NFE2L2 TNNC1 TSHR CYP2D6 CRHBP ABCB1 RGS12 KEAP1 TNNI3 TRHR ADA HSP90AA1 TNNT2 CYP2C19 EHMT2 ATM PLK1 TLR9 BRCA1 HSD17B10 USP1 GMNN CRHR2 PRMT1 ATAD5
HSP90AB1 RIPK2 CYP3A4 NOD2 KAT2A THRB DRD2 CYP2C9 GNAI1 TDP1 MCOLN1 ALOX15B TSG101 DRD1 SLC29A1

Gene list: dipyridamole TTD 00007632
